Compound: 2-Mercaptobenzothiazole
Species: Homo sapiens
Database: DSigDB
Evidence: PubChem bioassay activity

Targets (9):
- AHR (aryl hydrocarbon receptor): Potency 8.6349 uM; Potency 11.8832 uM; AhR Potency (uM) 17.7801 uM; AhR Potency (uM) 29.741 uM
- ALDH1A1 (aldehyde dehydrogenase 1 family member A1): Potency 8.9125 uM; Potency 10.0 uM; Potency 11.2202 uM
- EHMT2 (euchromatic histone lysine methyltransferase 2): Potency 11.2202 uM
- HPGD (15-hydroxyprostaglandin dehydrogenase): Potency 14.1254 uM; Potency 25.1189 uM
- HSPB1 (heat shock protein family B (small) member 1): Ratio Potency (uM) 12.124 uM
- KAT2A (lysine acetyltransferase 2A): Potency 19.9526 uM
- NFE2L2 (NFE2 like bZIP transcription factor 2): Potency 27.306 uM; Ratio Potency (uM) 33.8134 uM; Potency 37.578 uM
- PPARG (peroxisome proliferator activated receptor gamma): Ratio Potency (uM) 26.8325 uM; Ratio Potency (uM) 37.4309 uM
- VDR (vitamin D receptor): Potency 35.4813 uM
